# thiosulfate transport

Organism: Gallus gallus
Source: Gene Ontology annotations
Aspect: biological process
Evidence codes: IBA biological aspect of ancestor

The directed movement of thiosulfate into, out of or within a cell, or between cells, by means of some agent such as a transporter or pore.

Genes annotated directly (1):
- SLC25A10 (solute carrier family 25 member 10): involved in, IBA

Identifier: GO:0015709
Synonyms: thiosulphate transport
Parent terms: is a inorganic anion transport; is a sulfur compound transport
